Disease: nuclear type mitochondrial complex I deficiency 30
Species: Mus musculus
Database: Alliance of Genome Resources disease annotations
Description: A nuclear type mitochondrial complex I deficiency that has material basis in hemizygous mutation in the NDUFB11 gene on chromosome Xp11.3.
Identifier: DOID:0112098
Synonyms: MC1DN30
Parent terms: is a X-linked recessive disease; is a nuclear type mitochondrial complex I deficiency
Evidence codes: IEA electronic annotation

Associated genes (2):
- Ndufb11 (NADH:ubiquinone oxidoreductase subunit B11): implicated via orthology, IEA based on NDUFB11 (Hsa)
- Ndufb11b (NADH:ubiquinone oxidoreductase subunit B11B): implicated via orthology, IEA based on NDUFB11 (Hsa)
